response to 33'5-triiodo-L-thyronine
Homo sapiens, miEAA, miRPathDB GO Biological process mature

microRNAs (2):
- hsa-miR-4273
- hsa-miR-580-5p
